17-alpha,20-alpha-dihydroxypregn-4-en-3-one dehydrogenase activity (GO:0047006)
Homo sapiens, miEAA, GO Annotations indirect mature

microRNAs (2):
hsa-miR-26b-5p, hsa-miR-124-3p
